type B pancreatic cell differentiation (GO:0003309)
Danio rerio, FishEnrichr library GO Biological Process GeneRIF Predicted zscore

Set type: genes predicted for the term from their co-expression with genes already linked to it

Genes (42):
- sim1a (SIM bHLH transcription factor 1a)
- hsp70.3 (heat shock cognate 70-kd protein, tandem duplicate 3)
- gdnfa (glial cell derived neurotrophic factor a)
- ripply1 (ripply transcriptional repressor 1)
- dclk2a (doublecortin like kinase 2a)
- pax3b (paired box 3b)
- ascl1b (achaete-scute family bHLH transcription factor 1b)
- cacna1ab (calcium voltage-gated channel subunit alpha1 Ab)
- sox9a (SRY-box transcription factor 9a)
- vax1 (ventral anterior homeobox 1)
- tnr (tenascin R (restrictin, janusin))
- atp6v0cb (ATPase H+ transporting V0 subunit cb)
- appa (amyloid beta precursor protein a)
- meis3 (myeloid ecotropic viral integration site 3)
- elavl4 (ELAV like RNA binding protein 4)
- dla (deltaA)
- lmx1bb (LIM homeobox transcription factor 1, beta b)
- nkx6-2 (NK6 homeobox 2)
- aicda (activation induced cytidine deaminase)
- pth4 (parathyroid hormone 4)
- LOC101883726
- egfl6 (EGF like domain multiple 6)
- LOC100149700
- robo4 (roundabout, axon guidance receptor, homolog 4 (Drosophila))
- zic1 (zic family member 1 (odd-paired homolog, Drosophila))
- cyp21a2 (cytochrome P450 family 21 subfamily A member 2)
- zic2a (zic family member 2 (odd-paired homolog, Drosophila), a)
- dbx1b (developing brain homeobox 1b)
- otx2b (orthodenticle homeobox 2b)
- c1qtnf4 (C1q and TNF related 4)
- draxina (dorsal inhibitory axon guidance protein a)
- asic1a (acid sensing ion channel subunit 1a)
- ccndx (cyclin Dx)
- neurog1 (neurogenin 1)
- notum2 (notum pectinacetylesterase 2)
- olfm1a (olfactomedin 1a)
- her12 (hairy-related 12)
- lmo4b (LIM domain only 4b)
- nes (nestin)
- mboat4 (membrane bound O-acyltransferase domain containing 4)
- pdx1 (pancreatic and duodenal homeobox 1)
- tnnt3a (troponin T type 3a (skeletal, fast))
